MAPK8.JNK1 (mitogen-activated protein kinase 8)
Homo sapiens, PTMsigDB

Category: kinase substrate sites from in vitro kinase-to-phosphosite screens

Substrates and sites (280):
- PXN: S303; S106
- TP53BP1: S380
- TAF7 (TATA-box binding protein associated factor 7): S201
- SHMT2: S396; T399
- DNPH1: S169
- PRRC2C: T1965
- NUP50: S221
- PCNP: T139
- ALDOA: T119
- TOX4: S152
- KLC2: S368
- CAMSAP2: S1292
- MAP4: S507
- ATF7: T51; T53
- ROCK2: S425
- GIGYF2: T382
- ARHGAP12: T230
- AHNAK: S216; T4100; T3716
- MGRN1: S438
- HDAC7: S165
- ADD3: S641
- WDR62: S1070
- PDIA6: S245
- MARCKS (myristoylated alanine rich protein kinase C substrate): S81; S26; S27; S101
- PACSIN3: S341; S344
- TBCC (tubulin folding cofactor C): S330
- SRRM2: S1320; S1329; S1387; S2272; T1413
- LSR: S308; T345; T297
- KLC1: S460
- AARS2: T673
- DBN1: T346
- CEP55: S425; T430
- COPB2: T799
- RPS20: T6; T9
- TSEN15: T10
- CNPY3: S268
- SMARCC2: S283
- NAV1: S1000; T1005
- EPN1: S428; T434
- PSMD2 (proteasome 26S subunit ubiquitin receptor, non-ATPase 2): S16
- NOP14: S96
- NAP1L1: T62; T64
- RPL18: S130; T122
- JPT2: S97; T76
- ENO1: S263
- PPM1A: S289
- ZC3HC1: S335; S344
- PPP2CA: S212
- DCTPP1: S85
- FSCN1 (fascin actin-bundling protein 1): S127
- SGTA (small glutamine rich tetratricopeptide repeat co-chaperone alpha): T81
- SF1: S80; T232
- NIBAN2: S679; S683; S628; S633
- SEC31A: S188
- PABIR2: S115; S119; T112
- TKT: S548
- DOCK7: S910; T907
- CCDC86: S102
- SUPT5H (SPT5 homolog, DSIF elongation factor subunit): T802
- PMM1: S242
- CAPZB: S207
- SCRIB: S1232; S504
- WDR11: S1216
- TXLNG: S97
- YWHAZ: T205
- RRM1 (ribonucleotide reductase catalytic subunit M1): S559
- RBM15: S626
- CLTA: S124
- HEXIM2: S29; T32; T46
- MAPK10 (mitogen-activated protein kinase 10): S217; T216; T221; T226
- ATF2: T69; T71
- OXSR1: S355
- GRIPAP1 (GRIP1 associated protein 1): S624
- TRAP1: S515
- MUC1: S131
- YWHAE: T208
- CBL: T568
- ARID1A: S698; S702; S363
- IMPDH2 (inosine monophosphate dehydrogenase 2): S508
- AHSA1: S218
- NASP: T326
- XRN2: T357; T363
- KTI12: S184
- NME1: S125
- EIF2A: S478; S481; T487
- TBC1D15 (TBC1 domain family member 15): T672
- OSBP: T332
- NDRG3 (NDRG family member 3): S252; S272
- WDR44 (WD repeat domain 44): S96
- BTF3: T182
- WBP11: S237
- HELB: S1021
- ABLIM1: S115; T117
- GATAD2B: S135; T120
- PKN2: T121; T124
- EIF2B4: T85
- PLCL2: T458
- Q9H3K6: T76
- ARID1B (AT-rich interaction domain 1B): S502; T505
- SF3B1: S488; T223; T227; T207
- TRIM28: S752; S757
- CLNS1A: T223
- RANBP2: S1400; T1144
- CTTN: S418
- DDX20: T552
- MCM4: S131
- UBR4: S178
- MLF2: S238
- TNS1: T775
- MYO9B: S1290
- MTDH: T143
- GTF2F1: T389
- SPAG7: S158
- PWP1: S57
- DDX39A: S25
- VPS35: S783
- PPP1R13L: S567
- PHLDB2: S501
- FLNB (filamin B): S1336
- EPRS1: S885; T737; T898
- JPH1: S413
- MPRIP: S326
- HNRNPD: S190; T193
- SEPHS1: T316
- MAP7D1: S331; T334
- CCDC124: S207
- NUMB: S332
- NUP93: S430
- HNRNPL: S101
- PABIR1 (PP2A Aalpha (PPP2R1A) and B55A (PPP2R2A) interacting phosphatase regulator 1): S143; T149
- PPA1: S250; T245
- DLGAP5 (DLG associated protein 5): T326; T329
- AHCYL2: S107
- BAG6 (BAG cochaperone 6): S1111
- RPL11: T43; T46
- VGLL4: S118; T122
- GPS1: S464; T475
- CAD: S1038
- NCOR1 (nuclear receptor corepressor 1): S158
- CLINT1: S163
- YAP1: S313; T119
- NEK9: S29
- DYNC1I2: S109
- MTRR: S171
- TOE1: S345
- CNOT2: S242; T246
- LMO7: S345
- DYNC1H1: T3081
- BORCS8: S104
- SNAP23 (synaptosome associated protein 23): S110
- POLDIP3: S246
- TJP1: S1537; S912
- TPI1: S80; T214; T76
- EEF1D: S71
- RPS3: T242
- STUB1: S19; S23
- SPTBN1 (spectrin beta, non-erythrocytic 1): T2195
- PA2G4: T382
- KIF1B: T601
- DMD: S435
- INPPL1: T958
- IRF2BP2: S175; S460
- KPNA2: S62
- SHTN1 (shootin 1): S532; T537
- TERF2IP: S203
- ANXA1: S170; S34; S37; T41
- MYBBP1A: S11
- PSMC3: S376
- PSMF1: S153
- SKIC2: S245
- ATF6: S94
- ARHGDIA: T160
- ERCC5: S384
- PITPNB: S184
- UCHL3: S130
- PRKCSH: S439
- CD2BP2: S194
- HSPA4L: T545
- KHSRP: S184
- NDE1: T243; T246
- PITPNC1: S254
- CNOT12: S712; S1383; S498; S601; T501
- TRIP13: S18
- DIDO1: T1469
- ZC3H11A: S108
- BCL2L13: S426
- GYS1: S581
- RPRD2: T686
- ANXA3: S19
- HNRNPM: S662
- HUWE1: T2889
- DYNC1LI1: S516; T513
- SMC4 (structural maintenance of chromosomes 4): S22
- PPID: S5
- GLUD2: T410
- AFAP1: S668
- DCP1A: S485; T493
- ATXN2L: S594
- TBC1D5: S539
- PSMD12: S315
- HNRNPDL (heterogeneous nuclear ribonucleoprotein D like): S122
- RPL12: S165
- AKR1A1 (aldo-keto reductase family 1 member A1): S211
- LIMCH1: S1357; S58; T1057; T56
- ELAC2: S618
- DDI2: S106; T104
- KPNB1: S12
- BCL9: T115
- OGFR: S378
- CIAPIN1: T123
- PDCD6IP: T738; T741
- PPFIBP1: S846
- AMBRA1: S549
- UGDH: T88
- KLC4: S383
- RPS6KA3: S715
- GCLC: S215
- ASS1: T219
- ARHGEF5 (Rho guanine nucleotide exchange factor 5): S445; S450
- GTF3C4: S611
- TRIP10: T302
- ANAPC1: S313; S317
- NCOR2: S54
- EIF3G: S189; T190
- FLNA: S1459; S2311; S2319
- RBX1: T9
- CKB: S163
- MOCOS (molybdenum cofactor sulfurase): S530
- NDRG1: T294
- RRBP1: S1277
- GAGE12F: T40
- EIF2S1: T279
- TWF1 (twinfilin actin binding protein 1): S143
- MPST: S15
- HSPD1 (heat shock protein family D (Hsp60) member 1): S225
- PSMD3: S430
- PSMB2: S76
- AKAP12: S378; S464; S178
- NIFK: T234; T238
- HNRNPK: S260
- RCN1: T76
- TACC2 (transforming acidic coiled-coil containing protein 2): S590; S645
- SACK1A: S357
- BOP1: T106
- MAPK1IP1L: S15
- SQSTM1: S272; S266; T269
- MIA3 (MIA SH3 domain ER export factor 3): S288
- HSP90B1: S552
- SNW1: S224; S232
- APPL1: S401
- PSMA4: S13
- PSMC5: T101
- LIMA1: S188
- LASP1 (LIM and SH3 protein 1): T104
- SNTB1: S87
- TNS3 (tensin 3): S660
- TSSC4: S79; S82
- BLVRB: S82
- AMPD2: S70
- MYO18A: S164
- POLR2A: T1912; T1919
- GIT1: S362
- PYM1: S6
- FOXK1: T436
- RPLP2: S17
- SFPQ: T687
- NAP1L4: S12
- NSUN2: S716
- FUBP1: S630
- ACLY: S481
- DIP2B: T140
- CEP44: T346
- RPS2: T252
- CLTC: S886
- TSC22D3 (TSC22 domain family member 3): S42
- COLGALT1 (collagen beta(1-O)galactosyltransferase 1): S616
- USP47: S822
- GOLPH3L: S68
- NUMA1: T2000
- UBAP2L: S409; S463
